absent immature b cells
Mus musculus (genes given as human orthologs), Harmonizome dataset MPO Gene-Phenotype Associations

absence of the cells of the B lymphocyte lineage that have undergone VDJ rearrangement of the heavy chain and V-J rearrangement of the light chain; these cells express IgM on the cell surface but have not yet been selected for self-reactivity (Mammalian Phenotype Ontology, MP_0008213)

Link: http://www.informatics.jax.org/searches/Phat.cgi?id=MP:0008213
Set type: phenotype
Association: gene-phenotype associations from phenotyping studies of knockout mice
Measurement: association by various assays depending on phenotype

Genes (14):
- RAG1 (recombination activating 1)
- SYK (spleen associated tyrosine kinase)
- CYCS (cytochrome c, somatic)
- TNFRSF13C (TNF receptor superfamily member 13C)
- XRCC6 (X-ray repair cross complementing 6)
- IKZF1 (IKAROS family zinc finger 1)
- DCLRE1C (DNA cross-link repair 1C)
- PRKDC (protein kinase, DNA-activated, catalytic subunit)
- TCF3 (transcription factor 3)
- SOX4 (SRY-box transcription factor 4)
- CREBBP (CREB binding lysine acetyltransferase)
- IGHM (immunoglobulin heavy constant mu)
- CARD11 (caspase recruitment domain family member 11)
- CD79A (CD79a molecule)
